Organism: Homo sapiens
Source: Harmonizome dataset CTD Gene-Disease Associations
Set type: disease
Association: gene-disease associations by manual literature curation
Measurement: association by literature curation

Genes (14):
- KISS1 (KiSS-1 metastasis suppressor)
- ERBB2 (erb-b2 receptor tyrosine kinase 2)
- RASSF2 (Ras association domain family member 2)
- TSHR (thyroid stimulating hormone receptor)
- ANGPTL4 (angiopoietin like 4)
- SHBG (sex hormone binding globulin)
- ANXA1 (annexin A1)
- MSLN (mesothelin)
- MT1A (metallothionein 1A)
- SFN (stratifin)
- FOXP1 (forkhead box P1)
- AQP3 (aquaporin 3 (Gill blood group))
- SOD2 (superoxide dismutase 2)
- STAT3 (signal transducer and activator of transcription 3)

Gene list: Lymphatic Metastasis
Link: http://ctdbase.org/detail.go?type=disease&acc=MESH:D008207
